# positive regulation of receptor binding (GO:1900122)

Organism: Rattus norvegicus
Source: miEAA, GO Annotations indirect mature

microRNAs (12):
rno-let-7d-5p, rno-miR-10b-5p, rno-miR-124-3p, rno-miR-125a-5p, rno-miR-132-3p, rno-miR-134-5p, rno-miR-195-5p, rno-miR-206-3p, rno-miR-290, rno-miR-338-3p, rno-miR-376b-5p, rno-miR-664-3p
